Disease: parkinsonian-pyramidal syndrome
Species: Homo sapiens
Database: GenCC gene-disease validity submissions
Identifier: MONDO:0009830

Genes (2):
- FBXO7 (F-box protein 7): strong (autosomal recessive, Genomics England PanelApp); strong (autosomal recessive, Labcorp Genetics (formerly Invitae)) PMID:19038853 PMID:21347293; supportive (autosomal recessive, Orphanet) PMID:19038853; strong (autosomal recessive, PanelApp Australia) PMID:18513678 PMID:19038853
- SNCA (synuclein alpha): supportive (autosomal recessive, Orphanet) PMID:23526723
